Organism: Homo sapiens
Source: Enrichr library Rummagene signatures
Set type: gene sets mined from supplementary tables of open-access papers
Resource: https://rummagene.com/

Labelled down (1455):
AARS1, AASDHPPT, ABAT, ABCD3, ABHD18, ABHD6, ABI1, ACAD9, ACADSB, ACAP2, ACBD3, ACO1, ACO2, ACSL1, ACSL3, ACTB, ACTG1, ACTN2, ACTR10, ACTR1B, ACTR3B, ACTR6, ACYP2, ADAM17, ADAM23,
ADAM9, ADCY1, AFAP1, AFG3L2, AFTPH, AGAP1, AGPAT5, AIG1, AKAP12, AKAP13, AKIRIN2, ALDH1L2, ALDH5A1, ALG5, ALKBH3, ALKBH6, AMBRA1, AMN1, ANAPC1, ANAPC5, ANGEL1, ANKRD10, ANKRD13C, ANKRD17, ANKRD28,
ANKRD33B, ANKRD42, ANO10, ANO4, ANO5, ANXA11, ANXA7, AOPEP, AP2B1, AP3D1, AP3M2, AP3S1, APBA2, APBB2, APBB3, APC, APLP1, APLP2, APMAP, APOD, APOO, APP, AQR, ARCN1, ARF1,
ARF4, ARF5, ARFGEF1, ARGLU1, ARHGAP12, ARHGAP26, ARHGAP29, ARID4B, ARL13B, ARL3, ARL4C, ARL6, ARL6IP5, ARL8B, ARMCX3, ARMCX5-GPRASP2, ARNT2, ARPC5L, ARPP19, ARSG, ASAH1, ASAP1, ASAP2, ASPH, ATAD1,
ATE1, ATF6, ATF6B, ATG10, ATG14, ATG4C, ATG7, ATL1, ATP11A, ATP11B, ATP1B1, ATP1B3, ATP2A2, ATP2B2, ATP6AP2, ATP6V0E1, ATP6V1A, ATP6V1B2, ATP6V1D, ATP6V1E1, ATP6V1F, ATP6V1G1, ATP8A1, ATP8A2, ATP8B1,
ATPAF1, ATRN, ATXN10, ATXN7L3B, AZIN1, AZIN2, B4GALT6, B9D1, BAALC, BACH2, BANF1, BCAP29, BCAS3, BCAT1, BCKDHB, BCL2L13, BEND6, BEX1, BEX2, BEX4, BICD1, BLTP3A, BNIP3, BORCS5, BRAF,
BRAP, BRCC3, BRINP1, BRINP2, BRK1, BTAF1, BTBD1, BTBD10, BTF3, C1D, C1GALT1, C2CD3, CACNB2, CACNB4, CADPS2, CALM1, CALM3, CAMK2D, CAMK4, CAMKK2, CAMLG, CAMTA1, CAND1, CANX, CAP2,
CAPRIN2, CAPS2, CAPZA1, CARD19, CARNMT1, CASK, CBLN4, CBX1, CCDC191, CCDC59, CCDC82, CCDC85A, CCK, CCNC, CCNH, CCNT2, CCNY, CCNYL1, CCNYL2, CCNYL3, CCS, CCT2, CCT5, CCT8, CD164,
CD200, CD47, CD63, CDC14B, CDC14C, CDC37L1, CDC42SE1, CDC42SE2, CDC50A, CDC7, CDIPT, CDK12, CDK8, CDKL2, CDYL, CEBPZOS, CES4A, CFAP36, CFAP69, CHCHD10, CHCHD3, CHCHD6, CHD6, CHGB, CHIC2,
CHKA, CHL1, CHM, CHMP4B, CHMP4BP1, CHN1, CHP1, CHSY1, CIAO2B, CIRBP, CISD1, CISD2, CKAP5, CLASP2, CLCN3, CLEC2L, CLPTM1, CLPX, CLTA, CLTC, CMAS, CMC2, CNBP, CNDP2, CNIH3,
CNOT7, CNTNAP4, COBLL1, COPE, COPG2, COPS2, COPS8, COPZ1, COX11, COX15, COX4I1, COX5B, COX6B1, COX6C, COX7A2, COX7A2P2, COX7B, COXFA4, CPLX1, CPNE4, CRACDL, CREG2, CRTC3, CRYAB, CRYM,
CSAD, CSGALNACT1, CSGALNACT2, CSTB, CTNND1, CTTNBP2NL, CUL2, CWF19L1, CYB5D2, CYB5R3, CYCS, CYP4X1, CYRIB, DACH2, DAZAP2, DCAF6, DCBLD1, DCC, DCLK1, DCUN1D4, DCUN1D5, DDA1, DDB1, DDHD1, DDX50,
DENND1A, DENND3, DENND5A, DENND5B, DENR, DGKH, DGKI, DHRS7B, DHTKD1, DHX35, DHX57, DIP2B, DIPK1A, DLG5, DMAC2L, DMXL2, DNAH9, DNAI4, DNAJA4, DNAJC18, DNAJC27, DNAJC3, DNAJC8, DNER, DNM1L,
DNM3, DOK5, DOP1A, DPH6, DPH7, DPYSL2, DPYSL3, DRAP1, DYM, DYNC1LI1, DYNLL1, DYNLRB1, DYNLT3, E2F3, EAPP, EBAG9, EDEM3, EDF1, EEA1, EEIG2, EFCAB14, EFHC1, EFR3B, EGR1, EID1,
EIF1B, EIF2AK1, EIF3F, EIF3H, EIF3K, EIF4A2, EIF4B, EIF4E, EIF4G2, EIF4H, ELAPOR1, ELAVL2, ELMO1, ELMOD1, ELOVL4, ELOVL5, ELOVL7, ELP2, EMC3, EML6, ENDOD1, ENO1, ENPP5, ENSA, ENTREP2,
ENY2, EPB41L3, EPDR1, EPHB1, EPHX4, EPRS1, EPS15, ERC1, ERCC4, ERH, ERICH3, ESD, ETFDH, EXOC1, FABP3, FABP5, FABP5P3, FAM120B, FAM120C, FAM13C, FAM156A, FAM156B, FAM162A, FAM174A, FAM177A1,
FAM20B, FAM219A, FAR1, FAR2, FARP1, FARS2, FARSB, FASTKD2, FAU, FBXL2, FBXL4, FBXO11, FBXO25, FBXO3, FBXO36, FBXW11, FERMT2, FEZ2, FGF13, FGF9, FHL1, FHL2, FIGN, FILIP1L, FIS1,
FKTN, FLNB, FMN1, FMN2, FMNL3, FNBP1L, FNDC3A, FNDC3B, FRMD5, FRMD6, FRS2, FRYL, FTH1, FXYD7, G3BP2, GABARAPL1, GABARAPL2, GABARAPL3, GABBR2, GABPB1, GABRA1, GABRB2, GABRG2, GABRG3, GADD45GIP1,
GALK2, GALNT11, GAP43, GAPDH, GART, GATM, GCA, GCFC2, GDI2, GET1, GFM1, GFM2, GFRA2, GHITM, GLCE, GLO1, GLT1D1, GMDS, GNAL, GNB5, GNPTAB, GNS, GOLT1B, GOPC, GOT1,
GOT2, GPC6, GPCPD1, GPHN, GPR107, GPR137B, GPR137C, GPR158, GPRASP2, GRB2, GREB1, GRIN2A, GRSF1, GSAP, GSK3B, GSTK1, GTF2B, GTF2H3, GXYLT1, H3-3A, H3-5, HACD3, HACE1, HACL1, HADHB,
HDAC9, HDDC2, HDLBP, HECA, HECTD1, HECW1, HECW2, HERC1, HEXB, HHAT, HIF1AN, HINT1, HIVEP2, HK1, HLTF, HMBOX1, HMGB1, HMGCLL1, HMGCR, HMGCS1, HMGN1, HMGN2, HMGN3, HNRNPR, HOMER1,
HOOK3, HPCA, HPRT1, HRH1, HS3ST5, HSD17B11, HSD17B12, HSP90AA1, HSP90AA4P, HSP90B1, HSP90B2P, HSPA4L, HSPA5, HSPH1, HTR2A, HUNK, IBTK, ICA1L, IDH2, IFNGR2, IFT38, IFT57, IFT81, IFT88, IL1RAP,
ILK, IMMT, INA, INIP, INPP1, INTS10, INTU, IPO11, IPO5, IPO7, IQSEC1, IRAG2, ISCA1, ISCU, ITCH, ITFG1, ITGB1BP1, ITM2B, ITM2C, JAKMIP1, JAZF1, JKAMP, JMJD1C, KALRN, KATNBL1,
KAZN, KBTBD11, KBTBD3, KCNAB1, KCNAB2, KCNH1, KCNQ3, KCTD13, KDM5B, KDM6A, KDM7A, KHDRBS3, KIAA1191, KIAA1671, KIDINS220, KIF16B, KIF21A, KIF2A, KIF3A, KIF5C, KIFBP, KITLG, KLF12, KLHDC10, KLHL28,
KLHL32, KLHL5, KLHL8, KPNA6, L3MBTL3, LAMP5, LANCL1, LARP4B, LCLAT1, LDHA, LDHB, LDLRAD4, LDOC1, LEPR, LETMD1, LGMN, LGR4, LIMS1, LIN52, LIPA, LMBR1, LMBRD1, LMLN, LMO7, LPCAT3,
LRFN2, LRP2BP, LRP6, LRPAP1, LRRC40, LRTM2, LUC7L2, LUZP1, LYRM7, LYSMD2, M6PR, MAGED1, MAGEE1, MAL2, MAN2A1, MAOB, MAP1LC3B, MAP1LC3B2, MAP2K1, MAP2K5, MAP3K13, MAP4K3, MAP9, MAPK4, MAPK6,
MAPK9, MAPKAP1, MARCKSL1, MAST4, MAT2B, MBD4, MBOAT2, MBTPS2, MCCC1, MCCC2, MCTS1, MDH1, MDH2, MEAF6, MED10, MED14, MED21, MED27, MED31, MED4, MED6, MEST, METTL15, METTL15P1, METTL21A,
METTL2A, METTL2B, METTL9, MFAP3, MFN1, MFSD8, MGAT5, MGLL, MGMT, MGST3, MICOS13, MICU3, MIPEP, MIS18BP1, MLF1, MLLT11, MOAP1, MORF4L1, MORF4L2, MOSPD2, MPC1, MPC2, MPG, MPPE1, MPPED2,
MRFAP1, MRFAP1L1, MRPL3, MRPL42, MRPS21, MRPS25, MRPS27, MRPS30, MRPS35, MRPS9, MRRF, MRTFB, MSH2, MTCH2, MTCL1, MTDH, MTF2, MTFMT, MTHFD1, MTM1, MTMR6, MTMR7, MTR, MTX2, MYH10,
MYH14, MYL12A, MYL12B, MYO19, MYO1D, MYO5C, MYO6, MYOM2, MYRIP, MZT2A, MZT2B, NAA20, NALCN, NAP1L2, NAP1L3, NAP1L4, NAP1L5, NARS1, NASP, NAV2, NBN, NCALD, NCAN, NCK2, NCOA2,
NCOA3, NCOA4, NDEL1, NDFIP1, NDRG4, NDUFA5, NDUFA8, NDUFAF7, NDUFB2, NDUFB4, NDUFB5, NDUFB6, NDUFV2, NEBL, NECAP1, NEDD4L, NEFL, NEFM, NEK1, NEK10, NENF, NEU3, NFE2L1, NGEF, NHP2,
NIPA1, NIPAL2, NIPAL3, NKIRAS1, NMNAT2, NMRAL1, NMRK1, NPM1, NRBP2, NRCAM, NREP, NRG4, NRN1, NRP1, NRSN1, NRSN2, NRXN3, NSF, NSG1, NSL1, NSMAF, NSMCE2, NSUN2, NT5C2, NT5C3A,
NT5DC1, NTN4, NTRK2, NUBPL, NUDT5, NUP54, OAT, OCIAD1, OGFOD1, OLA1, OLFM2, OPN3, ORC4, ORC5, OSBPL10, OSBPL1A, OSBPL3, OSBPL8, OSTF1, OTOGL, OXNAD1, OXSR1, P4HTM, PACSIN2, PAFAH1B1,
PAIP2, PAK1, PAK3, PALS1, PARK7, PARM1, PARN, PARP1, PARP2, PARP8, PCCB, PCGF6, PCSK1, PCSK1N, PCYOX1, PDAP1, PDCD5, PDE10A, PDE1C, PDE3B, PDE4B, PDE4DIP, PDE7A, PDHA1, PDHX,
PDIA6, PDK3, PEBP1, PEX14, PEX3, PFDN2, PGAM1, PGAM4, PGGT1B, PGRMC1, PGRMC2, PHC3, PHF20, PHTF2, PHYHIPL, PIAS1, PICALM, PID1, PIGL, PIGN, PIGX, PIGZ, PIK3C3, PIK3R1, PIK3R4,
PIKFYVE, PIP4K2A, PIP5K1A, PITHD1, PITPNA, PITPNB, PJA2, PKIG, PKM, PLAA, PLAGL1, PLCB1, PLCL1, PLEKHB2, PLEKHG1, PLPPR4, PLRG1, PLXNC1, PNKD, PNMA2, POLK, POLR1A, POLR1D, POMP, POT1,
POU2F1, PPA1, PPARGC1B, PPIA, PPIE, PPM1H, PPM1K, PPM1L, PPME1, PPP1CB, PPP1R12A, PPP1R12B, PPP1R14C, PPP2CB, PPP2R2A, PPP2R2B, PPP2R5A, PPP2R5B, PPP3CC, PPT1, PRDM2, PRDX1, PRDX3, PRDX5, PRELID2,
PREP, PREPL, PRKAA2, PRKAR1A, PRKCA, PRKCE, PRKRA, PRMT3, PRMT8, PRUNE2, PSMA1, PSMA3, PSMB2, PSMD1, PSMD12, PSME4, PSMF1, PSMG4, PSTK, PTDSS1, PTP4A1, PTPDC1, PTPN14, PTPRB, PTPRJ,
PTPRM, PTPRT, PWP1, QTMAN, RAB11A, RAB18, RAB1A, RAB3A, RAB3GAP1, RAB3GAP2, RAB40A, RAB40AL, RAB40B, RAB4A, RAB5A, RAB6A, RAB6C, RAB6D, RAB7A, RAB9B, RABEP1, RABL2A, RABL2B, RAD18, RAD23B,
RALA, RALGAPA1, RALGAPB, RAN, RANBP10, RANBP2, RANBP6, RAP1B, RAP1BL, RAPGEF4, RASA1, RASGRF1, RASGRP1, RASSF4, RBFOX2, RBM25, RCAN1, RCAN2, RCOR1, RECK, REEP5, REL, REPS1, REPS2, RFK,
RFTN1, RFXAP, RGS4, RGS7, RHEB, RHOBTB1, RHOQ, RHOT1, RIC1, RIMKLA, RINT1, RLF, RNF111, RNF149, RNF34, RNF38, RNFT2, RO60, ROCK2, RORB, RPA1, RPAIN, RPH3A, RPL13, RPL15,
RPL18, RPL29, RPL30, RPL7A, RPL7L1, RPRD1B, RPS27L, RPS3, RPS6KA3, RRAGA, RRAGB, RSL24D1, RSPH3, RSPO2, RSU1, RTN1, RTN4, RUNDC3B, RUSF1, RXFP1, SAMD4A, SAP18, SAR1B, SARAF, SART3,
SAT1, SBF2, SCAMP1, SCARB2, SCCPDH, SCFD2, SCG2, SCG3, SCG5, SCOC, SCP2, SCPEP1, SDC3, SDHB, SDHC, SEC13, SEC16B, SEC24D, SEC31A, SECISBP2L, SEMA3A, SEMA4F, SEMA6D, SEPTIN11, SEPTIN7,
SERAC1, SERGEF, SERINC1, SERINC3, SERINC5, SERP1, SERP2, SERPINE2, SERPINI1, SERTAD2, SESTD1, SETD7, SETX, SEZ6L2, SFT2D1, SFXN1, SFXN5, SGMS1, SGTB, SH3BP5, SH3D19, SH3GL2, SH3GL3, SH3RF1, SHANK2,
SHC3, SHISA5, SHROOM3, SIAH1, SIDT1, SIMC1, SIPA1L2, SKP1, SLC12A5, SLC12A8, SLC16A14, SLC20A2, SLC22A17, SLC25A11, SLC25A26, SLC25A27, SLC25A3, SLC25A36, SLC30A3, SLC30A9, SLC35B4, SLC35D1, SLC35D4, SLC35F5, SLC35G2,
SLC38A1, SLC38A9, SLC39A10, SLC41A2, SLC41A3, SLC4A1AP, SLC8A3, SLC9B2, SLMAP, SLU7, SLX4IP, SMCHD1, SMIM12, SMIM14, SMS, SMURF1, SNAP25, SNCA, SND1, SNTB2, SNU13, SNX10, SNX3, SNX4, SOD1,
SORCS1, SORCS3, SPAG9, SPARCL1, SPATA6, SPATA7, SPCS1, SPCS2, SPIRE1, SPOCK2, SPRED2, SPRYD7, SPTLC2, SRGAP2, SRP14, SRP54, SRP68, SRP9, SRPK2, SSBP1, SSR3, ST13, ST13P4, ST13P5, ST6GAL2,
STAM, STARD3NL, STARD9, STAT1, STAT3, STAT4, STAU1, STEAP2, STMN1, STMN2, STMN3, STPG1, STRAP, STRBP, STT3B, STX17, STX3, STX7, STXBP1, STYK1, SUB1, SULT1A1, SULT1A2, SULT1A3, SULT1A4,
SULT4A1, SUMF1, SUMO1, SUPT7L, SUSD1, SUSD5, SV2A, SV2B, SVOP, SYCE1, SYNJ1, SYNPO2, SYP, SYT16, SYT17, SYT5, SYTL2, TACC1, TAF11, TAF4B, TAGLN3, TANC2, TANK, TARBP1, TASP1,
TATDN3, TAX1BP1, TBC1D12, TBC1D15, TBC1D22A, TBC1D23, TBC1D30, TBC1D9, TBC1D9B, TBCB, TBK1, TCEAL3, TCEAL5, TCEAL7, TCERG1, TCF7L2, TCP1, TCP11L1, TDG, TECPR1, TESPA1, TFCP2, TFG, TFRC, TGFBR3L,
THOC7, TIAM1, TIMM23, TIMM23B, TIMP2, TIPRL, TLK1, TLN2, TM2D3, TM6SF1, TM7SF3, TM9SF4, TMED9, TMEM117, TMEM14A, TMEM151A, TMEM163, TMEM167A, TMEM168, TMEM178A, TMEM178B, TMEM192, TMEM230, TMEM242, TMEM50A,
TMEM59, TMOD1, TMOD3, TMSB4X, TMTC2, TMX4, TNIK, TNKS2, TNPO3, TNRC6A, TOMM40, TOPBP1, TOX4, TP53BP1, TPD52, TPGS2, TPM1, TPST1, TRAF6, TRAK1, TRAPPC13, TRAPPC9, TRHDE, TRIM2, TRIM24,
TRIM36, TRIM9, TRIQK, TRMT112, TRNT1, TRPC1, TRPM3, TSC22D1, TSC22D2, TSEN2, TSG101, TSLIG1, TSLIG3A, TSPAN13, TSPAN7, TSTD2, TTC13, TTC17, TTC39B, TTC39C, TTC7A, TTC9C, TTI1, TTLL11, TUB,
TUBA1A, TUBA1B, TUBA4A, TUBB, TUBB2A, TUBB4A, TUBB4B, TUBE1, TULP4, TUSC2, TUSC3, TXN, TXNDC11, UBA2, UBAC1, UBAC2, UBAP2L, UBC, UBE2D1, UBE2D2, UBE2J1, UBE2N, UBE2NL, UBE2Q2, UBE2V2,
UBFD1, UBL5, UBQLN1, UBR1, UBXN2B, UFL1, UFM1, UGCG, UGP2, ULK2, UQCRH, UQCRHL, USO1, USP15, USP32, USP37, USP43, USP46, USP49, USP6, USPL1, UXS1, VAMP4, VAPB, VDAC1,
VDAC2, VDAC3, VEZT, VGF, VKORC1L1, VMP1, VPS13D, VPS29, VPS35, VPS41, VPS4B, VPS53, VPS8, VSNL1, VSTM2L, VWA3A, VWC2, WASF1, WASF3, WASL, WBP1L, WBP2, WDFY2, WDFY3, WDR36,
WDR37, WDR41, WDR47, WDR75, WSB1, WWP1, XKR6, XPNPEP3, XPO4, XPR1, XRCC5, XXYLT1, XYLT1, YPEL2, YPEL4, YWHAG, YWHAQ, YWHAZ, ZC3H15, ZC3H7A, ZDHHC23, ZFAND1, ZFAND5, ZFAND6, ZFP64,
ZFYVE21, ZFYVE9, ZKSCAN1, ZMAT2, ZMAT3, ZNF106, ZNF117, ZNF207, ZNF235, ZNF280D, ZNF326, ZNF382, ZNF398, ZNF428, ZNF490, ZNF512, ZNF532, ZNF595, ZNF708, ZNF711, ZNF716, ZNF718, ZNF726, ZNF728, ZNF732,
ZNF804B, ZNF90, ZNHIT6, ZRANB3, ZSCAN18

Set: PMC9983144-TRC2-9-e12373-s001.xlsx-Table S11 Excit down-Gene
Study: PMC9983144
